Organism: Homo sapiens
Source: Enrichr library Jensen COMPARTMENTS
Set type: proteins located in a subcellular compartment
Resource: http://compartments.jensenlab.org/

Genes (20):
AFDN, CDH11, CDH17, CDH2, CDH3, CTNNB1, CTNND1, DSG2, DSP, ELL, EZR, GPNMB, MARCHF7, NECTIN1, NEXN, PKP2, RBFOX3, SAMHD1, STH, TCOF1

Set: Puncta adhaerentia
